# EPHA7 (EPH receptor A7)

Organism: Homo sapiens
Source: KEA3, BioGRID 2021 library
Content: binding partners from BioGRID

Interacting proteins (50):
AFDN, AGAP1, BCAM, BORA, CACNG2, CDC50A, CDC50B, DUSP18, DUSP26, EFNA2, EFNA3, EFNA5, EMC1, EPHA10, EPHA3, EPHA4, GNB1, HERC2, HLA-DPA1, HSPA5, IARS2, IL17RB, IL17RC, LNX1, LNX2,
LRRIQ1, MANSC1, MAP1LC3A, MBLAC2, MICA, MRAP2, MTMR14, NID2, NPTX1, NRAS, OAF, PC, PICK1, RAET1E, RPL23, SMOC1, STYX, TMEM216, TMEM231, TMPRSS11B, TMX1, TUBA4A, UBR2, WNT5A, ZNF267
